microRNA set: ruffle (GO:0001726)
Species: Homo sapiens
Database: miEAA, GO Annotations indirect mature

microRNAs (1184):
hsa-let-7a-3p, hsa-let-7a-5p, hsa-let-7b-3p, hsa-let-7b-5p, hsa-let-7e-5p, hsa-let-7f-1-3p, hsa-let-7f-2-3p, hsa-let-7f-5p, hsa-miR-1-3p, hsa-miR-1-5p, hsa-miR-100-5p, hsa-miR-101-3p, hsa-miR-103a-2-5p, hsa-miR-103a-3p, hsa-miR-103b, hsa-miR-105-5p, hsa-miR-106a-3p, hsa-miR-106a-5p, hsa-miR-106b-5p, hsa-miR-107, hsa-miR-10a-3p, hsa-miR-10a-5p, hsa-miR-10b-3p, hsa-miR-10b-5p, hsa-miR-1178-3p,
hsa-miR-1179, hsa-miR-1180-3p, hsa-miR-1183, hsa-miR-1185-1-3p, hsa-miR-1185-2-3p, hsa-miR-1193, hsa-miR-1200, hsa-miR-1207-5p, hsa-miR-122-5p, hsa-miR-1224-3p, hsa-miR-1226-5p, hsa-miR-1228-3p, hsa-miR-1229-3p, hsa-miR-1229-5p, hsa-miR-122b-5p, hsa-miR-1233-5p, hsa-miR-1236-3p, hsa-miR-1237-5p, hsa-miR-1238-3p, hsa-miR-124-3p, hsa-miR-1245a, hsa-miR-1247-3p, hsa-miR-1249-5p, hsa-miR-1250-3p, hsa-miR-1252-5p,
hsa-miR-1257, hsa-miR-125a-3p, hsa-miR-125a-5p, hsa-miR-125b-5p, hsa-miR-126-3p, hsa-miR-1262, hsa-miR-1264, hsa-miR-1266-3p, hsa-miR-1267, hsa-miR-1268a, hsa-miR-1268b, hsa-miR-127-5p, hsa-miR-1271-5p, hsa-miR-1273h-5p, hsa-miR-1275, hsa-miR-1276, hsa-miR-1277-5p, hsa-miR-128-3p, hsa-miR-1281, hsa-miR-1289, hsa-miR-129-2-3p, hsa-miR-129-5p, hsa-miR-1292-3p, hsa-miR-1292-5p, hsa-miR-1294,
hsa-miR-1295b-5p, hsa-miR-1296-5p, hsa-miR-1298-5p, hsa-miR-1303, hsa-miR-1304-3p, hsa-miR-1305, hsa-miR-1306-5p, hsa-miR-130b-3p, hsa-miR-132-3p, hsa-miR-133a-3p, hsa-miR-133a-5p, hsa-miR-133b, hsa-miR-134-5p, hsa-miR-1343-3p, hsa-miR-135a-5p, hsa-miR-135b-3p, hsa-miR-136-3p, hsa-miR-137-3p, hsa-miR-138-2-3p, hsa-miR-139-3p, hsa-miR-140-3p, hsa-miR-140-5p, hsa-miR-141-3p, hsa-miR-141-5p, hsa-miR-142-3p,
hsa-miR-142-5p, hsa-miR-143-3p, hsa-miR-143-5p, hsa-miR-144-3p, hsa-miR-144-5p, hsa-miR-145-5p, hsa-miR-1468-3p, hsa-miR-146a-5p, hsa-miR-146b-5p, hsa-miR-1470, hsa-miR-147a, hsa-miR-148a-3p, hsa-miR-148b-3p, hsa-miR-149-3p, hsa-miR-149-5p, hsa-miR-150-5p, hsa-miR-152-3p, hsa-miR-153-3p, hsa-miR-154-5p, hsa-miR-155-3p, hsa-miR-155-5p, hsa-miR-15a-5p, hsa-miR-15b-3p, hsa-miR-15b-5p, hsa-miR-16-1-3p,
hsa-miR-16-5p, hsa-miR-17-3p, hsa-miR-17-5p, hsa-miR-181a-2-3p, hsa-miR-181a-5p, hsa-miR-181b-5p, hsa-miR-181c-5p, hsa-miR-181d-5p, hsa-miR-182-3p, hsa-miR-182-5p, hsa-miR-1825, hsa-miR-1827, hsa-miR-183-3p, hsa-miR-183-5p, hsa-miR-184, hsa-miR-185-3p, hsa-miR-185-5p, hsa-miR-186-3p, hsa-miR-186-5p, hsa-miR-187-5p, hsa-miR-188-5p, hsa-miR-18a-5p, hsa-miR-18b-5p, hsa-miR-1908-5p, hsa-miR-1909-3p,
hsa-miR-190a-3p, hsa-miR-191-3p, hsa-miR-191-5p, hsa-miR-1910-3p, hsa-miR-1910-5p, hsa-miR-1912-3p, hsa-miR-1914-3p, hsa-miR-1915-3p, hsa-miR-192-5p, hsa-miR-193a-3p, hsa-miR-193a-5p, hsa-miR-193b-3p, hsa-miR-195-3p, hsa-miR-195-5p, hsa-miR-196a-3p, hsa-miR-197-3p, hsa-miR-197-5p, hsa-miR-1972, hsa-miR-1976, hsa-miR-199a-5p, hsa-miR-199b-5p, hsa-miR-19b-3p, hsa-miR-200a-3p, hsa-miR-200b-3p, hsa-miR-200c-3p,
hsa-miR-203a-3p, hsa-miR-203a-5p, hsa-miR-204-3p, hsa-miR-204-5p, hsa-miR-205-5p, hsa-miR-2054, hsa-miR-206, hsa-miR-208a-3p, hsa-miR-208b-3p, hsa-miR-20a-3p, hsa-miR-20a-5p, hsa-miR-20b-5p, hsa-miR-21-5p, hsa-miR-211-3p, hsa-miR-211-5p, hsa-miR-2114-5p, hsa-miR-2115-5p, hsa-miR-214-3p, hsa-miR-214-5p, hsa-miR-215-5p, hsa-miR-216a-3p, hsa-miR-216a-5p, hsa-miR-216b-5p, hsa-miR-217-5p, hsa-miR-218-5p,
hsa-miR-219a-1-3p, hsa-miR-219a-2-3p, hsa-miR-219b-3p, hsa-miR-22-3p, hsa-miR-221-3p, hsa-miR-221-5p, hsa-miR-222-3p, hsa-miR-222-5p, hsa-miR-223-3p, hsa-miR-223-5p, hsa-miR-224-3p, hsa-miR-2276-3p, hsa-miR-2276-5p, hsa-miR-2355-3p, hsa-miR-23a-5p, hsa-miR-23b-5p, hsa-miR-24-3p, hsa-miR-2467-3p, hsa-miR-2467-5p, hsa-miR-25-3p, hsa-miR-25-5p, hsa-miR-2681-3p, hsa-miR-2681-5p, hsa-miR-2682-5p, hsa-miR-26a-5p,
hsa-miR-26b-5p, hsa-miR-27a-3p, hsa-miR-27b-3p, hsa-miR-2909, hsa-miR-296-5p, hsa-miR-297, hsa-miR-298, hsa-miR-299-3p, hsa-miR-299-5p, hsa-miR-29a-3p, hsa-miR-29b-2-5p, hsa-miR-29b-3p, hsa-miR-29c-3p, hsa-miR-300, hsa-miR-301a-5p, hsa-miR-301b-5p, hsa-miR-302a-3p, hsa-miR-302b-3p, hsa-miR-302b-5p, hsa-miR-302c-3p, hsa-miR-302c-5p, hsa-miR-302d-3p, hsa-miR-302d-5p, hsa-miR-302e, hsa-miR-302f,
hsa-miR-3064-5p, hsa-miR-3065-3p, hsa-miR-3074-3p, hsa-miR-3074-5p, hsa-miR-30a-3p, hsa-miR-30a-5p, hsa-miR-30b-3p, hsa-miR-30b-5p, hsa-miR-30c-1-3p, hsa-miR-30c-2-3p, hsa-miR-30c-5p, hsa-miR-30d-3p, hsa-miR-30d-5p, hsa-miR-30e-3p, hsa-miR-30e-5p, hsa-miR-31-5p, hsa-miR-3115, hsa-miR-3118, hsa-miR-3120-3p, hsa-miR-3122, hsa-miR-3124-3p, hsa-miR-3126-5p, hsa-miR-3127-5p, hsa-miR-3130-5p, hsa-miR-3132,
hsa-miR-3133, hsa-miR-3135a, hsa-miR-3135b, hsa-miR-3136-3p, hsa-miR-3136-5p, hsa-miR-3138, hsa-miR-3140-3p, hsa-miR-3143, hsa-miR-3144-3p, hsa-miR-3148, hsa-miR-3152-5p, hsa-miR-3153, hsa-miR-3154, hsa-miR-3155a, hsa-miR-3155b, hsa-miR-3157-5p, hsa-miR-3158-5p, hsa-miR-3159, hsa-miR-3160-3p, hsa-miR-3163, hsa-miR-3164, hsa-miR-3165, hsa-miR-3173-3p, hsa-miR-3174, hsa-miR-3176,
hsa-miR-3180, hsa-miR-3180-3p, hsa-miR-3180-5p, hsa-miR-3182, hsa-miR-3183, hsa-miR-3185, hsa-miR-3187-3p, hsa-miR-3190-5p, hsa-miR-3192-5p, hsa-miR-3194-3p, hsa-miR-3196, hsa-miR-3198, hsa-miR-32-3p, hsa-miR-32-5p, hsa-miR-320a-3p, hsa-miR-320b, hsa-miR-324-3p, hsa-miR-324-5p, hsa-miR-326, hsa-miR-328-3p, hsa-miR-329-3p, hsa-miR-330-5p, hsa-miR-331-3p, hsa-miR-335-3p, hsa-miR-335-5p,
hsa-miR-338-3p, hsa-miR-338-5p, hsa-miR-339-5p, hsa-miR-33a-3p, hsa-miR-33a-5p, hsa-miR-340-3p, hsa-miR-340-5p, hsa-miR-342-3p, hsa-miR-346, hsa-miR-34a-3p, hsa-miR-34a-5p, hsa-miR-34b-3p, hsa-miR-34b-5p, hsa-miR-34c-3p, hsa-miR-34c-5p, hsa-miR-3529-3p, hsa-miR-3605-3p, hsa-miR-3606-3p, hsa-miR-3606-5p, hsa-miR-3609, hsa-miR-3612, hsa-miR-3613-3p, hsa-miR-3613-5p, hsa-miR-3614-5p, hsa-miR-3615,
hsa-miR-3616-5p, hsa-miR-3617-5p, hsa-miR-3619-5p, hsa-miR-362-3p, hsa-miR-3620-3p, hsa-miR-3622b-5p, hsa-miR-363-3p, hsa-miR-3646, hsa-miR-3650, hsa-miR-3652, hsa-miR-365a-3p, hsa-miR-3660, hsa-miR-3662, hsa-miR-3663-3p, hsa-miR-3663-5p, hsa-miR-3664-3p, hsa-miR-3665, hsa-miR-3667-3p, hsa-miR-3667-5p, hsa-miR-3668, hsa-miR-367-5p, hsa-miR-3671, hsa-miR-3672, hsa-miR-3674, hsa-miR-3675-3p,
hsa-miR-3677-3p, hsa-miR-3677-5p, hsa-miR-3681-3p, hsa-miR-3682-5p, hsa-miR-3685, hsa-miR-3686, hsa-miR-3688-3p, hsa-miR-3688-5p, hsa-miR-3689a-3p, hsa-miR-3689b-3p, hsa-miR-3689c, hsa-miR-369-3p, hsa-miR-3691-3p, hsa-miR-3692-3p, hsa-miR-370-5p, hsa-miR-371a-5p, hsa-miR-371b-5p, hsa-miR-372-3p, hsa-miR-372-5p, hsa-miR-373-3p, hsa-miR-373-5p, hsa-miR-374b-3p, hsa-miR-375-3p, hsa-miR-376a-3p, hsa-miR-376b-3p,
hsa-miR-376b-5p, hsa-miR-376c-3p, hsa-miR-376c-5p, hsa-miR-377-3p, hsa-miR-377-5p, hsa-miR-378a-3p, hsa-miR-378a-5p, hsa-miR-382-3p, hsa-miR-382-5p, hsa-miR-383-3p, hsa-miR-383-5p, hsa-miR-384, hsa-miR-3909, hsa-miR-3910, hsa-miR-3911, hsa-miR-3913-3p, hsa-miR-3913-5p, hsa-miR-3915, hsa-miR-3918, hsa-miR-3919, hsa-miR-3922-5p, hsa-miR-3924, hsa-miR-3925-3p, hsa-miR-3926, hsa-miR-3928-3p,
hsa-miR-3928-5p, hsa-miR-3929, hsa-miR-3934-3p, hsa-miR-3934-5p, hsa-miR-3941, hsa-miR-3942-3p, hsa-miR-3975, hsa-miR-3978, hsa-miR-409-5p, hsa-miR-412-3p, hsa-miR-423-3p, hsa-miR-423-5p, hsa-miR-424-5p, hsa-miR-4252, hsa-miR-4256, hsa-miR-4257, hsa-miR-4258, hsa-miR-4259, hsa-miR-4262, hsa-miR-4264, hsa-miR-4265, hsa-miR-4266, hsa-miR-4267, hsa-miR-4271, hsa-miR-4279,
hsa-miR-4282, hsa-miR-4283, hsa-miR-4284, hsa-miR-4287, hsa-miR-4289, hsa-miR-429, hsa-miR-4291, hsa-miR-4292, hsa-miR-4293, hsa-miR-4294, hsa-miR-4296, hsa-miR-4300, hsa-miR-4302, hsa-miR-4307, hsa-miR-4308, hsa-miR-4309, hsa-miR-431-5p, hsa-miR-4310, hsa-miR-4314, hsa-miR-4316, hsa-miR-4317, hsa-miR-4322, hsa-miR-4324, hsa-miR-4326, hsa-miR-4329,
hsa-miR-4418, hsa-miR-4421, hsa-miR-4422, hsa-miR-4423-3p, hsa-miR-4423-5p, hsa-miR-4426, hsa-miR-4428, hsa-miR-4430, hsa-miR-4433a-3p, hsa-miR-4433a-5p, hsa-miR-4435, hsa-miR-4439, hsa-miR-4446-3p, hsa-miR-4446-5p, hsa-miR-4447, hsa-miR-4452, hsa-miR-4453, hsa-miR-4454, hsa-miR-4455, hsa-miR-4456, hsa-miR-4470, hsa-miR-4471, hsa-miR-4472, hsa-miR-4477a, hsa-miR-4477b,
hsa-miR-4478, hsa-miR-448, hsa-miR-4481, hsa-miR-4482-5p, hsa-miR-4485-5p, hsa-miR-4487, hsa-miR-4488, hsa-miR-4489, hsa-miR-4491, hsa-miR-4492, hsa-miR-4493, hsa-miR-4496, hsa-miR-4497, hsa-miR-4498, hsa-miR-449a, hsa-miR-449b-3p, hsa-miR-449b-5p, hsa-miR-449c-5p, hsa-miR-4505, hsa-miR-450a-1-3p, hsa-miR-450b-5p, hsa-miR-4510, hsa-miR-4512, hsa-miR-4513, hsa-miR-4517,
hsa-miR-451b, hsa-miR-452-3p, hsa-miR-452-5p, hsa-miR-4521, hsa-miR-4524a-3p, hsa-miR-4524a-5p, hsa-miR-4524b-5p, hsa-miR-4525, hsa-miR-4526, hsa-miR-4533, hsa-miR-4534, hsa-miR-4537, hsa-miR-4538, hsa-miR-4539, hsa-miR-454-5p, hsa-miR-455-3p, hsa-miR-4635, hsa-miR-4639-3p, hsa-miR-4640-3p, hsa-miR-4643, hsa-miR-4645-3p, hsa-miR-4646-5p, hsa-miR-4647, hsa-miR-4648, hsa-miR-4649-3p,
hsa-miR-4650-5p, hsa-miR-4651, hsa-miR-4654, hsa-miR-4656, hsa-miR-4657, hsa-miR-466, hsa-miR-4662a-3p, hsa-miR-4662a-5p, hsa-miR-4662b, hsa-miR-4663, hsa-miR-4665-5p, hsa-miR-4666a-3p, hsa-miR-4667-3p, hsa-miR-4668-5p, hsa-miR-4672, hsa-miR-4673, hsa-miR-4676-5p, hsa-miR-4680-3p, hsa-miR-4681, hsa-miR-4684-5p, hsa-miR-4685-3p, hsa-miR-4685-5p, hsa-miR-4686, hsa-miR-4688, hsa-miR-4691-3p,
hsa-miR-4691-5p, hsa-miR-4693-3p, hsa-miR-4694-3p, hsa-miR-4695-5p, hsa-miR-4696, hsa-miR-4697-3p, hsa-miR-4697-5p, hsa-miR-4698, hsa-miR-4701-3p, hsa-miR-4701-5p, hsa-miR-4705, hsa-miR-4706, hsa-miR-4707-3p, hsa-miR-4707-5p, hsa-miR-4708-5p, hsa-miR-4710, hsa-miR-4711-3p, hsa-miR-4713-5p, hsa-miR-4714-5p, hsa-miR-4715-5p, hsa-miR-4716-5p, hsa-miR-4717-5p, hsa-miR-4719, hsa-miR-4720-5p, hsa-miR-4721,
hsa-miR-4722-3p, hsa-miR-4722-5p, hsa-miR-4723-3p, hsa-miR-4723-5p, hsa-miR-4724-5p, hsa-miR-4725-3p, hsa-miR-4725-5p, hsa-miR-4728-5p, hsa-miR-4729, hsa-miR-4731-3p, hsa-miR-4731-5p, hsa-miR-4732-3p, hsa-miR-4732-5p, hsa-miR-4733-5p, hsa-miR-4735-3p, hsa-miR-4736, hsa-miR-4740-3p, hsa-miR-4742-3p, hsa-miR-4744, hsa-miR-4745-5p, hsa-miR-4747-5p, hsa-miR-4749-5p, hsa-miR-4750-3p, hsa-miR-4753-3p, hsa-miR-4753-5p,
hsa-miR-4755-3p, hsa-miR-4755-5p, hsa-miR-4761-5p, hsa-miR-4762-3p, hsa-miR-4763-3p, hsa-miR-4766-5p, hsa-miR-4768-3p, hsa-miR-4768-5p, hsa-miR-4769-5p, hsa-miR-4770, hsa-miR-4772-5p, hsa-miR-4773, hsa-miR-4774-3p, hsa-miR-4775, hsa-miR-4777-3p, hsa-miR-4778-5p, hsa-miR-4781-3p, hsa-miR-4785, hsa-miR-4787-5p, hsa-miR-4789-3p, hsa-miR-4789-5p, hsa-miR-4793-3p, hsa-miR-4795-5p, hsa-miR-4796-3p, hsa-miR-4797-3p,
hsa-miR-4797-5p, hsa-miR-4799-3p, hsa-miR-4801, hsa-miR-4804-5p, hsa-miR-483-3p, hsa-miR-483-5p, hsa-miR-484, hsa-miR-485-3p, hsa-miR-485-5p, hsa-miR-486-3p, hsa-miR-486-5p, hsa-miR-488-3p, hsa-miR-489-3p, hsa-miR-490-3p, hsa-miR-490-5p, hsa-miR-491-3p, hsa-miR-491-5p, hsa-miR-494-3p, hsa-miR-495-3p, hsa-miR-495-5p, hsa-miR-496, hsa-miR-497-3p, hsa-miR-497-5p, hsa-miR-498-5p, hsa-miR-499a-3p,
hsa-miR-499a-5p, hsa-miR-5001-5p, hsa-miR-5002-5p, hsa-miR-5006-3p, hsa-miR-5008-5p, hsa-miR-500a-5p, hsa-miR-500b-3p, hsa-miR-501-3p, hsa-miR-5010-5p, hsa-miR-5011-5p, hsa-miR-502-3p, hsa-miR-503-5p, hsa-miR-504-3p, hsa-miR-504-5p, hsa-miR-505-3p, hsa-miR-506-3p, hsa-miR-506-5p, hsa-miR-508-3p, hsa-miR-508-5p, hsa-miR-5088-3p, hsa-miR-5088-5p, hsa-miR-509-3-5p, hsa-miR-509-3p, hsa-miR-509-5p, hsa-miR-5091,
hsa-miR-5093, hsa-miR-510-5p, hsa-miR-5100, hsa-miR-511-3p, hsa-miR-512-3p, hsa-miR-512-5p, hsa-miR-513a-3p, hsa-miR-513a-5p, hsa-miR-513c-3p, hsa-miR-514a-3p, hsa-miR-514a-5p, hsa-miR-514b-3p, hsa-miR-515-5p, hsa-miR-516b-5p, hsa-miR-5186, hsa-miR-5187-3p, hsa-miR-518a-5p, hsa-miR-5191, hsa-miR-5193, hsa-miR-5195-3p, hsa-miR-5195-5p, hsa-miR-5196-5p, hsa-miR-5197-5p, hsa-miR-519a-3p, hsa-miR-519b-3p,
hsa-miR-519c-3p, hsa-miR-519d-3p, hsa-miR-519d-5p, hsa-miR-519e-5p, hsa-miR-520a-3p, hsa-miR-520a-5p, hsa-miR-520b-3p, hsa-miR-520c-3p, hsa-miR-520d-3p, hsa-miR-520d-5p, hsa-miR-520e-3p, hsa-miR-520f-5p, hsa-miR-520g-3p, hsa-miR-520h, hsa-miR-522-3p, hsa-miR-524-5p, hsa-miR-525-5p, hsa-miR-526b-3p, hsa-miR-526b-5p, hsa-miR-527, hsa-miR-539-3p, hsa-miR-539-5p, hsa-miR-541-5p, hsa-miR-542-3p, hsa-miR-544a,
hsa-miR-544b, hsa-miR-545-3p, hsa-miR-545-5p, hsa-miR-548a-5p, hsa-miR-548aa, hsa-miR-548ab, hsa-miR-548ac, hsa-miR-548ad-5p, hsa-miR-548ae-3p, hsa-miR-548ae-5p, hsa-miR-548ah-3p, hsa-miR-548ah-5p, hsa-miR-548aj-3p, hsa-miR-548aj-5p, hsa-miR-548ak, hsa-miR-548am-3p, hsa-miR-548am-5p, hsa-miR-548ao-3p, hsa-miR-548ao-5p, hsa-miR-548ap-3p, hsa-miR-548ap-5p, hsa-miR-548aq-3p, hsa-miR-548aq-5p, hsa-miR-548ar-5p, hsa-miR-548as-3p,
hsa-miR-548as-5p, hsa-miR-548at-3p, hsa-miR-548at-5p, hsa-miR-548au-3p, hsa-miR-548au-5p, hsa-miR-548av-5p, hsa-miR-548aw, hsa-miR-548ax, hsa-miR-548ay-3p, hsa-miR-548ay-5p, hsa-miR-548az-5p, hsa-miR-548b-5p, hsa-miR-548bb-3p, hsa-miR-548bb-5p, hsa-miR-548c-3p, hsa-miR-548c-5p, hsa-miR-548d-3p, hsa-miR-548d-5p, hsa-miR-548e-5p, hsa-miR-548f-5p, hsa-miR-548g-3p, hsa-miR-548g-5p, hsa-miR-548h-3p, hsa-miR-548h-5p, hsa-miR-548i,
hsa-miR-548j-3p, hsa-miR-548j-5p, hsa-miR-548k, hsa-miR-548l, hsa-miR-548n, hsa-miR-548o-5p, hsa-miR-548s, hsa-miR-548t-3p, hsa-miR-548t-5p, hsa-miR-548u, hsa-miR-548v, hsa-miR-548w, hsa-miR-548x-3p, hsa-miR-548x-5p, hsa-miR-548y, hsa-miR-548z, hsa-miR-551b-5p, hsa-miR-552-5p, hsa-miR-556-3p, hsa-miR-558, hsa-miR-5583-3p, hsa-miR-5585-5p, hsa-miR-5586-3p, hsa-miR-5587-5p, hsa-miR-5588-3p,
hsa-miR-5588-5p, hsa-miR-5589-5p, hsa-miR-559, hsa-miR-5590-3p, hsa-miR-5591-5p, hsa-miR-561-5p, hsa-miR-564, hsa-miR-567, hsa-miR-5681b, hsa-miR-5682, hsa-miR-5688, hsa-miR-5689, hsa-miR-5690, hsa-miR-5691, hsa-miR-5692a, hsa-miR-5695, hsa-miR-5696, hsa-miR-5698, hsa-miR-5699-3p, hsa-miR-570-3p, hsa-miR-5702, hsa-miR-573, hsa-miR-5739, hsa-miR-574-5p, hsa-miR-575,
hsa-miR-576-5p, hsa-miR-5787, hsa-miR-579-3p, hsa-miR-580-5p, hsa-miR-581, hsa-miR-582-5p, hsa-miR-583, hsa-miR-584-3p, hsa-miR-584-5p, hsa-miR-586, hsa-miR-588, hsa-miR-590-3p, hsa-miR-593-3p, hsa-miR-603, hsa-miR-605-3p, hsa-miR-607, hsa-miR-6072, hsa-miR-6073, hsa-miR-6074, hsa-miR-6076, hsa-miR-6079, hsa-miR-608, hsa-miR-6083, hsa-miR-6085, hsa-miR-6086,
hsa-miR-6088, hsa-miR-6090, hsa-miR-6124, hsa-miR-6126, hsa-miR-6127, hsa-miR-6129, hsa-miR-613, hsa-miR-6130, hsa-miR-6131, hsa-miR-6132, hsa-miR-6133, hsa-miR-6134, hsa-miR-615-3p, hsa-miR-615-5p, hsa-miR-616-5p, hsa-miR-619-5p, hsa-miR-621, hsa-miR-622, hsa-miR-624-5p, hsa-miR-625-3p, hsa-miR-625-5p, hsa-miR-626, hsa-miR-627-5p, hsa-miR-629-3p, hsa-miR-637,
hsa-miR-641, hsa-miR-642a-3p, hsa-miR-642a-5p, hsa-miR-642b-3p, hsa-miR-644a, hsa-miR-646, hsa-miR-648, hsa-miR-649, hsa-miR-6499-3p, hsa-miR-650, hsa-miR-6500-3p, hsa-miR-6501-3p, hsa-miR-6501-5p, hsa-miR-6504-5p, hsa-miR-6506-5p, hsa-miR-6507-5p, hsa-miR-6509-3p, hsa-miR-651-3p, hsa-miR-6511a-5p, hsa-miR-6512-3p, hsa-miR-6513-3p, hsa-miR-6513-5p, hsa-miR-6514-5p, hsa-miR-6515-3p, hsa-miR-6515-5p,
hsa-miR-6516-3p, hsa-miR-6516-5p, hsa-miR-652-5p, hsa-miR-655-5p, hsa-miR-658, hsa-miR-660-3p, hsa-miR-661, hsa-miR-663a, hsa-miR-664a-3p, hsa-miR-664b-3p, hsa-miR-665, hsa-miR-670-3p, hsa-miR-670-5p, hsa-miR-671-5p, hsa-miR-6716-3p, hsa-miR-6716-5p, hsa-miR-6717-5p, hsa-miR-6719-3p, hsa-miR-6720-5p, hsa-miR-6721-5p, hsa-miR-6722-3p, hsa-miR-6722-5p, hsa-miR-6726-5p, hsa-miR-6727-3p, hsa-miR-6730-3p,
hsa-miR-6731-5p, hsa-miR-6733-3p, hsa-miR-6733-5p, hsa-miR-6734-3p, hsa-miR-6734-5p, hsa-miR-6736-5p, hsa-miR-6739-5p, hsa-miR-6742-3p, hsa-miR-6743-5p, hsa-miR-6746-3p, hsa-miR-6747-3p, hsa-miR-6747-5p, hsa-miR-6749-3p, hsa-miR-6751-5p, hsa-miR-6752-5p, hsa-miR-6753-5p, hsa-miR-6754-3p, hsa-miR-6756-3p, hsa-miR-6756-5p, hsa-miR-6757-3p, hsa-miR-6759-5p, hsa-miR-676-3p, hsa-miR-676-5p, hsa-miR-6761-5p, hsa-miR-6764-5p,
hsa-miR-6766-5p, hsa-miR-6768-3p, hsa-miR-6769a-3p, hsa-miR-6769b-3p, hsa-miR-6771-3p, hsa-miR-6776-3p, hsa-miR-6776-5p, hsa-miR-6777-5p, hsa-miR-6778-3p, hsa-miR-6778-5p, hsa-miR-6779-3p, hsa-miR-6779-5p, hsa-miR-6780a-5p, hsa-miR-6780b-5p, hsa-miR-6781-5p, hsa-miR-6782-3p, hsa-miR-6782-5p, hsa-miR-6783-3p, hsa-miR-6784-3p, hsa-miR-6785-5p, hsa-miR-6787-5p, hsa-miR-6788-5p, hsa-miR-6790-3p, hsa-miR-6791-3p, hsa-miR-6791-5p,
hsa-miR-6792-3p, hsa-miR-6792-5p, hsa-miR-6794-3p, hsa-miR-6796-5p, hsa-miR-6797-3p, hsa-miR-6797-5p, hsa-miR-6799-5p, hsa-miR-6801-5p, hsa-miR-6802-3p, hsa-miR-6803-5p, hsa-miR-6804-3p, hsa-miR-6805-3p, hsa-miR-6805-5p, hsa-miR-6806-3p, hsa-miR-6807-3p, hsa-miR-6807-5p, hsa-miR-6808-5p, hsa-miR-6809-3p, hsa-miR-6813-5p, hsa-miR-6814-5p, hsa-miR-6816-5p, hsa-miR-6818-3p, hsa-miR-6818-5p, hsa-miR-6820-3p, hsa-miR-6821-3p,
hsa-miR-6821-5p, hsa-miR-6827-3p, hsa-miR-6827-5p, hsa-miR-6828-5p, hsa-miR-6829-3p, hsa-miR-6830-5p, hsa-miR-6832-3p, hsa-miR-6832-5p, hsa-miR-6833-3p, hsa-miR-6834-5p, hsa-miR-6835-3p, hsa-miR-6835-5p, hsa-miR-6836-3p, hsa-miR-6836-5p, hsa-miR-6837-3p, hsa-miR-6837-5p, hsa-miR-6838-5p, hsa-miR-6840-3p, hsa-miR-6842-3p, hsa-miR-6842-5p, hsa-miR-6843-3p, hsa-miR-6846-3p, hsa-miR-6846-5p, hsa-miR-6847-3p, hsa-miR-6848-3p,
hsa-miR-6848-5p, hsa-miR-6849-3p, hsa-miR-6852-3p, hsa-miR-6852-5p, hsa-miR-6855-3p, hsa-miR-6857-3p, hsa-miR-6858-3p, hsa-miR-6862-3p, hsa-miR-6864-3p, hsa-miR-6865-3p, hsa-miR-6866-3p, hsa-miR-6867-3p, hsa-miR-6867-5p, hsa-miR-6868-3p, hsa-miR-6868-5p, hsa-miR-6870-5p, hsa-miR-6871-3p, hsa-miR-6871-5p, hsa-miR-6873-3p, hsa-miR-6875-5p, hsa-miR-6876-3p, hsa-miR-6878-5p, hsa-miR-6880-5p, hsa-miR-6883-5p, hsa-miR-6884-3p,
hsa-miR-6884-5p, hsa-miR-6885-3p, hsa-miR-6887-3p, hsa-miR-6890-3p, hsa-miR-6891-3p, hsa-miR-6891-5p, hsa-miR-6892-3p, hsa-miR-6892-5p, hsa-miR-6893-5p, hsa-miR-6894-5p, hsa-miR-6895-3p, hsa-miR-6895-5p, hsa-miR-7-1-3p, hsa-miR-7-2-3p, hsa-miR-7-5p, hsa-miR-7106-5p, hsa-miR-7108-3p, hsa-miR-711, hsa-miR-7110-5p, hsa-miR-7111-3p, hsa-miR-7111-5p, hsa-miR-7113-5p, hsa-miR-7150, hsa-miR-7151-5p, hsa-miR-7152-5p,
hsa-miR-7153-3p, hsa-miR-7154-3p, hsa-miR-7155-3p, hsa-miR-7157-5p, hsa-miR-7160-3p, hsa-miR-7160-5p, hsa-miR-7161-5p, hsa-miR-7162-3p, hsa-miR-744-3p, hsa-miR-759, hsa-miR-760, hsa-miR-761, hsa-miR-762, hsa-miR-764, hsa-miR-765, hsa-miR-766-3p, hsa-miR-766-5p, hsa-miR-767-5p, hsa-miR-769-5p, hsa-miR-7703, hsa-miR-7845-5p, hsa-miR-7847-3p, hsa-miR-7849-3p, hsa-miR-7852-3p, hsa-miR-7853-5p,
hsa-miR-7854-3p, hsa-miR-7855-5p, hsa-miR-7856-5p, hsa-miR-7977, hsa-miR-802, hsa-miR-8053, hsa-miR-8054, hsa-miR-8055, hsa-miR-8057, hsa-miR-8059, hsa-miR-8060, hsa-miR-8064, hsa-miR-8069, hsa-miR-8070, hsa-miR-8071, hsa-miR-8073, hsa-miR-8077, hsa-miR-8079, hsa-miR-8080, hsa-miR-8081, hsa-miR-8082, hsa-miR-8083, hsa-miR-8084, hsa-miR-8085, hsa-miR-8087,
hsa-miR-8485, hsa-miR-873-3p, hsa-miR-875-5p, hsa-miR-876-3p, hsa-miR-877-3p, hsa-miR-877-5p, hsa-miR-885-3p, hsa-miR-887-5p, hsa-miR-888-5p, hsa-miR-889-3p, hsa-miR-890, hsa-miR-891a-3p, hsa-miR-891b, hsa-miR-892a, hsa-miR-892b, hsa-miR-9-3p, hsa-miR-9-5p, hsa-miR-920, hsa-miR-921, hsa-miR-922, hsa-miR-92a-2-5p, hsa-miR-92a-3p, hsa-miR-92b-3p, hsa-miR-93-3p, hsa-miR-93-5p,
hsa-miR-937-5p, hsa-miR-939-3p, hsa-miR-940, hsa-miR-942-3p, hsa-miR-942-5p, hsa-miR-95-5p, hsa-miR-96-5p, hsa-miR-98-3p, hsa-miR-98-5p
